Organism: Homo sapiens
Source: Harmonizome dataset CTD Gene-Chemical Interactions
Set type: chemical
Association: gene-chemical associations by manual literature curation
Measurement: association by literature curation

Genes (21):
ALOX5, ARRB2, BAX, BCL2, BCL2L1, CALCA, CASP3, CAT, CD69, FOS, GADD45A, GSR, IL2, MPO, NFATC2, NFKBIA, PON1, PPARG, PRKCD, PTGS2, TP53

Set: Plant Oils
Link: http://ctdbase.org/detail.go?type=chem&acc=D010938
